Organism: Homo sapiens
Source: Probes & Drugs

Targets (111):
- ABCB1 (ATP binding cassette subfamily B member 1): biochemical pActivity 6.1; cellular pActivity 5.54
- ABCB11 (ATP binding cassette subfamily B member 11): biochemical pActivity 4.66
- ABCB1A: cellular pActivity 5.31
- ADORA3 (adenosine A3 receptor): biochemical pActivity 5.18
- ADRA1A (adrenoceptor alpha 1A): biochemical pActivity 6.89; cellular pActivity 6.86
- ADRA2A (adrenoceptor alpha 2A): biochemical pActivity 5.37
- ADRA2B (adrenoceptor alpha 2B): biochemical pActivity 5.7
- ADRA2C (adrenoceptor alpha 2C): biochemical pActivity 6.32
- ADRB1 (adrenoceptor beta 1): biochemical pActivity 5.25
- ADRB2 (adrenoceptor beta 2): biochemical pActivity 5.01
- ADRB3 (adrenoceptor beta 3): biochemical pActivity 5.33
- AGTR1 (angiotensin II receptor type 1): biochemical pActivity 4.48
- ALDH1A1 (aldehyde dehydrogenase 1 family member A1): biochemical pActivity 4.45
- ALOX15 (arachidonate 15-lipoxygenase): biochemical pActivity 4.8
- AMPC: biochemical pActivity 4.15
- APEX1 (apurinic/apyrimidinic endodeoxyribonuclease 1): biochemical pActivity 4.5
- AVPR1A (arginine vasopressin receptor 1A): biochemical pActivity 4.97
- AVPR2 (arginine vasopressin receptor 2): biochemical pActivity 4.63
- BLM (BLM RecQ like helicase): biochemical pActivity 4.75
- CACNA1C (calcium voltage-gated channel subunit alpha1 C): biochemical pActivity 7.0; cellular pActivity 5.43
- CACNA1D (calcium voltage-gated channel subunit alpha1 D): biochemical pActivity 6.79; cellular pActivity 6.62
- CACNA1F (calcium voltage-gated channel subunit alpha1 F): biochemical pActivity 6.79; cellular pActivity 6.62
- CACNA1G (calcium voltage-gated channel subunit alpha1 G): antagonist; biochemical pActivity 7.4; cellular pActivity 6.51
- CACNA1H (calcium voltage-gated channel subunit alpha1 H): blocker; biochemical pActivity 6.8; cellular pActivity 6.8
- CACNA1I (calcium voltage-gated channel subunit alpha1 I): antagonist; biochemical pActivity 7.5
- CACNA1S (calcium voltage-gated channel subunit alpha1 S): biochemical pActivity 6.79; cellular pActivity 6.62
- CALM1 (calmodulin 1): inhibitor
- CALM2 (calmodulin 2): inhibitor
- CALM3 (calmodulin 3): inhibitor
- CCKAR (cholecystokinin A receptor): biochemical pActivity 5.19
- CHRM1 (cholinergic receptor muscarinic 1): biochemical pActivity 4.92; cellular pActivity 5.72
- CHRM2 (cholinergic receptor muscarinic 2): biochemical pActivity 5.42
- CHRM3 (cholinergic receptor muscarinic 3): biochemical pActivity 5.71
- CYP1A2 (cytochrome P450 family 1 subfamily A member 2): biochemical pActivity 4.65
- CYP2C19 (cytochrome P450 family 2 subfamily C member 19): biochemical pActivity 4.8
- CYP2D6 (cytochrome P450 family 2 subfamily D member 6 (gene/pseudogene)): biochemical pActivity 5.5
- CYP3A4 (cytochrome P450 family 3 subfamily A member 4): biochemical pActivity 5.3
- DRD1 (dopamine receptor D1): biochemical pActivity 6.26
- DRD2 (dopamine receptor D2): antagonist; biochemical pActivity 7.9
- DRD3 (dopamine receptor D3): antagonist; biochemical pActivity 7.8; cellular pActivity 8.6
- DRD4 (dopamine receptor D4): biochemical pActivity 7.14
- DRD5 (dopamine receptor D5): biochemical pActivity 9.36
- ESR1 (estrogen receptor 1): biochemical pActivity 4.57
- FFP: biochemical pActivity 4.39
- FTL (ferritin light chain): biochemical pActivity 5.5
- GHSR (growth hormone secretagogue receptor): biochemical pActivity 4.91
- GLRA1 (glycine receptor alpha 1): cellular pActivity 5.77
- GMNN (geminin DNA replication inhibitor): biochemical pActivity 4.8
- HIF1A (hypoxia inducible factor 1 subunit alpha): biochemical pActivity 5.6
- HRH1 (histamine receptor H1): antagonist; biochemical pActivity 6.2
- HRH2 (histamine receptor H2): biochemical pActivity 6.19
- HRH3 (histamine receptor H3): biochemical pActivity 4.71
- HRH4 (histamine receptor H4): biochemical pActivity 5.7
- HTR1A (5-hydroxytryptamine receptor 1A): antagonist; biochemical pActivity 6.8
- HTR1D (5-hydroxytryptamine receptor 1D): biochemical pActivity 5.51
- HTR2A (5-hydroxytryptamine receptor 2A): antagonist; biochemical pActivity 7.4; drug target
- HTR2B (5-hydroxytryptamine receptor 2B): biochemical pActivity 6.6; cellular pActivity 4.35
- HTR2C (5-hydroxytryptamine receptor 2C): biochemical pActivity 6.06
- HTR3A (5-hydroxytryptamine receptor 3A): biochemical pActivity 5.48
- HTR6 (5-hydroxytryptamine receptor 6): antagonist; biochemical pActivity 7.15
- HTR7 (5-hydroxytryptamine receptor 7): antagonist; biochemical pActivity 9.3
- HTT (huntingtin): biochemical pActivity 4.62
- IMPA1 (inositol monophosphatase 1): biochemical pActivity 8.1
- KCNA10 (potassium voltage-gated channel subfamily A member 10): blocker; biochemical pActivity 6.5
- KCNH2 (potassium voltage-gated channel subfamily H member 2): inhibitor; biochemical pActivity 7.5; cellular pActivity 7.74
- KCNJ6 (potassium inwardly rectifying channel subfamily J member 6): antagonist; biochemical pActivity 5.5
- KCNK2 (potassium two pore domain channel subfamily K member 2): biochemical pActivity 6.45; cellular pActivity 5.75
- KDM4E (lysine demethylase 4E): biochemical pActivity 4.4
- KMT2A (lysine methyltransferase 2A): biochemical pActivity 5.5
- LEF: biochemical pActivity 4.5
- LMNA (lamin A/C): biochemical pActivity 4.57
- LOXA: biochemical pActivity 5.24
- MAPK1 (mitogen-activated protein kinase 1): biochemical pActivity 4.75
- MAPT (microtubule associated protein tau): biochemical pActivity 4.68
- MC3R (melanocortin 3 receptor): biochemical pActivity 5.03
- MC4R (melanocortin 4 receptor): biochemical pActivity 4.77
- MEN1 (menin 1): biochemical pActivity 5.5
- MLNR (motilin receptor): biochemical pActivity 4.75
- MTOR (mechanistic target of rapamycin kinase): cellular pActivity 4.63
- NFKB1 (nuclear factor kappa B subunit 1): biochemical pActivity 4.55
- NFO: biochemical pActivity 5.0
- NPSR1 (neuropeptide S receptor 1): biochemical pActivity 5.05
- OPRD1 (opioid receptor delta 1): biochemical pActivity 5.42
- OPRK1 (opioid receptor kappa 1): biochemical pActivity 6.12
- OPRM1 (opioid receptor mu 1): biochemical pActivity 6.43
- PGR (progesterone receptor): biochemical pActivity 4.82
- PMP22 (peripheral myelin protein 22): biochemical pActivity 4.57
- PTGS1 (prostaglandin-endoperoxide synthase 1): biochemical pActivity 4.41
- PTGS2 (prostaglandin-endoperoxide synthase 2): biochemical pActivity 4.52
- RORC (RAR related orphan receptor C): biochemical pActivity 4.47
- SCN10A (sodium voltage-gated channel alpha subunit 10): biochemical pActivity 7.27
- SCN11A (sodium voltage-gated channel alpha subunit 11): biochemical pActivity 7.27
- SCN1A (sodium voltage-gated channel alpha subunit 1): biochemical pActivity 7.27
- SCN2A (sodium voltage-gated channel alpha subunit 2): biochemical pActivity 7.27
- SCN3A (sodium voltage-gated channel alpha subunit 3): biochemical pActivity 7.27
- SCN4A (sodium voltage-gated channel alpha subunit 4): biochemical pActivity 7.27
- SCN5A (sodium voltage-gated channel alpha subunit 5): biochemical pActivity 7.27
- SCN7A (sodium voltage-gated channel alpha subunit 7): biochemical pActivity 7.27
- SCN8A (sodium voltage-gated channel alpha subunit 8): biochemical pActivity 7.27
- SCN9A (sodium voltage-gated channel alpha subunit 9): biochemical pActivity 7.27
- SIGMAR1 (sigma receptor chaperone 1): biochemical pActivity 6.29
- SLC22A2 (solute carrier family 22 member 2): cellular pActivity 4.47
- SLC29A1 (solute carrier family 29 member 1 (Augustine blood group)): biochemical pActivity 4.92
- SLC6A2 (solute carrier family 6 member 2): biochemical pActivity 5.83
- SLC6A3 (solute carrier family 6 member 3): biochemical pActivity 6.44
- SLC6A4 (solute carrier family 6 member 4): biochemical pActivity 6.4
- TBXA2R (thromboxane A2 receptor): cellular pActivity 4.72
- THPO (thrombopoietin): biochemical pActivity 5.0
- TP53 (tumor protein p53): biochemical pActivity 4.8
- USP1 (ubiquitin specific peptidase 1): biochemical pActivity 5.7
- WDR48 (WD repeat domain 48): biochemical pActivity 5.7

Compound: PIMOZIDE
